Organism: Mus musculus
Source: miEAA, miRWalk GO mature

microRNAs (2):
- mmu-let-7b-5p
- mmu-miR-9-5p

microRNA set: GO0019693 ribose phosphate metabolic process
